Organism: Mus musculus
Source: Enrichr library MGI Mammalian Phenotype 2017
Set type: genes associated with a phenotype

Genes (27):
Rere, Foxo1, Mib1, Dll1, Zeb2, Vangl2, Foxa2, Shh, Rev3l, Hus1, Has2, Dll3, Ptk7, Hes7, Epb41l5, Foxc2, Cdh2, Opa1, Ssbp3, Aph1a, Ror2, Prkar1a, Hira, Nr6a1, Pofut1,
Psen1, Furin

Set: MP:0001691 abnormal somite shape
